Organism: Homo sapiens
Source: TFLink, small- and large-scale evidence

Targets (12):
ATP6V0D1, DDIT3, ELAVL4, IL2RA, LRSAM1, MBD6, MPND, PGBD3, RPL12, SYT14, TTI2, ZFAND3

Transcription factor: SVIL (supervillin)
